# gamma-aminobutyric acid:proton antiporter activity

Organism: Homo sapiens
Source: Gene Ontology annotations
Aspect: molecular function
Evidence codes: IEA electronic annotation; ISS sequence or structural similarity

Enables the transfer of a solute or solutes from one side of a membrane to the other according to the reaction: 4-aminobutanoate(out) + H+(in) = 4-aminobutanoate(in) + H+(out).

Genes annotated directly (1):
- SLC32A1 (solute carrier family 32 member 1): enables, ISS; IEA

Identifier: GO:0140800
Parent terms: is a proton transmembrane transporter activity; is a gamma-aminobutyric acid transmembrane transporter activity; is a secondary active monocarboxylate transmembrane transporter activity; is a amino acid:monoatomic cation antiporter activity
